negative regulation of histone deacetylase activity (GO:1901726)
Homo sapiens, miEAA, GO Annotations mature

microRNAs (1):
hsa-miR-182-5p
